GO term: magnesium ion transmembrane transport
Species: Saccharomyces cerevisiae S288C
Database: Gene Ontology annotations
Description: The directed movement of magnesium ion across a membrane.
Identifier: GO:1903830
Parent terms: is a magnesium ion transport; is a monoatomic cation transmembrane transport
Child terms with annotated genes: mitochondrial magnesium ion transmembrane transport (3)
Aspect: biological process
Evidence codes: IEA electronic annotation

Genes annotated directly (3):
- ALR1 (Mg(2+) transporter ALR1): involved in, IEA
- MNR2 (putative Mg(2+) transporter MNR2): involved in, IEA
- ALR2 (putative Mg(2+) transporter ALR2): involved in, IEA

Further genes annotated to more specific terms (3):
MRS2, MFM1, MME1
